Organism: Mus musculus
Source: Gene Ontology annotations
Aspect: molecular function
Evidence codes: IBA biological aspect of ancestor; IDA direct assay; IEA electronic annotation; IMP mutant phenotype; ISO sequence orthology

Genes annotated directly (1):
- Hsd11b1 (hydroxysteroid 11-beta dehydrogenase 1): enables, IMP PMID:12439781; IDA (occurs in metanephros) PMID:8940387; IDA (part of glucocorticoid catabolic process; occurs in kidney cell; occurs in metanephros; occurs in endoplasmic reticulum; has input corticosterone) PMID:8940387; IEA; 2 more

GO term: 11-beta-hydroxysteroid dehydrogenase (NADP+) activity
Catalysis of the reaction: an 11-beta-hydroxysteroid + NADP+ = an 11-oxosteroid + NADPH + H+.
Identifier: GO:0070524
Parent terms: is a steroid dehydrogenase activity, acting on the CH-OH group of donors, NAD or NADP as acceptor
